Organism: Homo sapiens
Source: Alliance of Genome Resources disease annotations
Evidence codes: IAGP association of genotype and phenotype; IEA electronic annotation; IEP expression pattern

Associated genes (4):
- EPB41 (erythrocyte membrane protein band 4.1): implicated, IAGP | marker, IEP PMID:17994571 | implicated via orthology, IEA based on Epb41 (Mmu)
- SLC4A1 (solute carrier family 4 member 1 (Diego blood group)): marker, IEP PMID:7742553 | implicated, IAGP PMID:1722314; IAGP
- SPTA1 (spectrin alpha, erythrocytic 1): implicated, IAGP
- SPTB (spectrin beta, erythrocytic): implicated, IAGP

Further genes annotated to more specific terms (1):
AMMECR1

Disease: hereditary elliptocytosis
A hematopoietic system disease characterized by oval or elliptical red blood cells, slight or absent hemolysis with little or no anemia; splenomegaly is often present.
Identifier: DOID:2373
Synonyms: congenital elliptocytosis; hereditary elliptocytoses; hereditary ovalocytosis; ovalocytosis
Parent terms: is a congenital hemolytic anemia
Child terms with annotated genes: hereditary pyropoikilocytosis (1); midface hypoplasia, hearing impairment, elliptocytosis, and nephrocalcinosis (1)
